lactosylceramide alpha-2,3-sialyltransferase activity
Homo sapiens, Gene Ontology annotations

Catalysis of the reaction: cytolipin-H + CMP-N-acetylneuraminate = alpha-N-acetylneuraminyl-2,3-beta-D-galactosyl-1,4-beta-D-glucosylceramide + CMP. Alpha-N-acetylneuraminyl-2,3-beta-D-galactosyl-1,4-beta-D-glucosylceramide is also known as GM3.

Identifier: GO:0047291
Parent terms: is a sialyltransferase activity
Aspect: molecular function
Evidence codes: IBA biological aspect of ancestor; IDA direct assay; IEA electronic annotation

Genes annotated directly (1):
- ST3GAL5 (ST3 beta-galactoside alpha-2,3-sialyltransferase 5): enables, IDA PMID:9822625; IEA; IBA
